Organism: Homo sapiens
Source: miEAA, NPInter mature

microRNAs (1):
hsa-miR-1224-3p

microRNA set: DOK3
